Transcription factor: ARID5B (AT-rich interaction domain 5B)
Species: Homo sapiens
Database: ChEA3, ARCHS4 co-expression library
Content: the 300 genes whose expression follows the factor's most closely across public RNA-seq samples

Co-expressed genes (300):
AXL, ZNF502, TNFRSF11B, BICC1, FAM114A1, SEC22B, DDAH1, RBMS3, FGF7, SAR1A, SLC30A7, TMEM263, CSNK1A1, FNIP1, ZNF441, FGF8, SPATA17, CAPZA1, KDELR3, CLDN11, ZNF189, TOR1AIP2, TTC39C, CPEB1, CD44,
MIER1, PHACTR2, BCL10, PSG10P, FKBP9, DNAJC3, KAT7, CALD1, SRGAP1, ARF6, U2AF2, CTTN, GPX8, ZNF688, CALU, TRIM28, DDR2, SNTB2, CHP1, PSG5, FGF5, PPP1CB, BNC2, HERC4, MYLK,
IAH1, ANXA2, HDGF, PCDHB1, SCUBE3, DSEL, PTEN, HNRNPK, PRPF19, EEF1A1P31, ARSJ, RCC2, SRSF6, EPS8, UGCG, NELFB, RANP5, BAG6, RND3, ATL3, CFL2, TXLNA, LMNB1, ATXN7L3, SSRP1,
CCBE1, USP53, TMEM33, RWDD2B, ANP32A, RIT1, ARHGEF26, TRAF7, TWSG1, ANXA5, SEC31A, ILF3, GLT8D2, PBX2, TOB1, DAZAP1, EIF5A2, RAB21, BLOC1S3, CLMP, RNF217, NACC1, TCF23, HNRNPAB, DOCK5,
MAZ, HIRA, AHCY, APH1A, CNOT9, LMNB2, USP5, WNT5A, SMG5, ARSG, VARS1, SENP5, PRMT1, RNF152, PRRC2A, UBTF, THAP5, ZFX, ARF3, TBL1XR1, GANAB, FKBP4, NMD3, TKT, SLC30A4,
EIF4H, PRKCSH, SLC60A2P1, YBX1, RPL7A, NF2, CRISPLD2, CHRM2, NUDT19, SRSF1, PPP6R1, BROX, WDR5, LSM14B, SLC16A4, FAM76A, FBXL19, SPMIP11, AEBP2, EEF2, GNB1, CRIM1, KIFC1, STRN4, FRMD6,
RAB35, PRXL2C, PALLD, ENAH, PSMD3, TSPYL1, CACUL1, DCAF15, CCAR2, RO60, NABP1, SRPRB, GXYLT2, CAMK2D, GNB2, TACC3, PDZD7, MAPK1IP1L, UPF1, SERBP1, MOGS, MTA1, AKT1, CAV1, SAR1B,
BSG, EIF3B, STAT2, TRA2A, PES1, KLHDC3, RIN2, ZNF333, INCENP, GLYR1, OSR2, NOP9, INTS1, PTPA, CDC42BPA, LIMA1, REEP3, MPZL3, SNRNP70, HNRNPA1, UBE2B, SREBF2, POLD1, CLUH, PKN1,
TTLL12, BDKRB1, FHL2, TAOK2, LCLAT1, NEURL4, E2F1, ATAD3A, BLTP2, ADAMTS1, CNR2, REV3L, LSM12, EIF4G1, EIF1AD, CDC42EP3, EEF1G, ZNF787, RPL29, H3-3A, RAD52, EEF1AKMT3, SLC38A2, EIF3C, ANAPC2,
OPN1SW, JPT2, CPSF1, LGALS1, SMARCD2, CSNK1G2, HNRNPUL1, RGPD5, MARCKSL1P2, CHTF8, NEDD9, GCNT4, USP19, REPIN1, S1PR2, EXOSC6, ZNF598, DAB2, DNAJC5, FOXL2NB, SCRIB, UBE2M, DPP6, PCDHGA8, EIF5A,
CDC25A, ZNHIT1, KDM5C, NCAPD2, MFN2, CD59, EVI5, UBE2E1, MYBL2, HNRNPL, CDH6, ZNG1E, RECK, RPS17, MINK1, DUSP10, FOXF1, MARCKS, SNRPA, RPL8, LRRC59, CHAF1A, ZNF284, TCF3, ARHGAP1,
PPP1R9B, PARP1, UBE4A, KRTAP1-5, TMEM259, SF3A1, PPP1R12A, RPL10A, ZNF442, SH3BP5L, GCN1, CFL1, POLRMT, RBM22P2, SLC25A45, KLF16, NOCT, DDX54, ZBTB20, ULBP1, PARVA, RAB1B, UBA1, RPL18, MORF4L1
